ubiquitin-like protein conjugating enzyme binding
Sus scrofa, Gene Ontology annotations

Binding to a ubiquitin-like protein conjugating enzyme such as ubiquitin conjugating enzyme.

Identifier: GO:0044390
Synonyms: E2 protein ligase binding; small protein conjugating enzyme binding
Parent terms: is a enzyme binding
Child terms with annotated genes: ubiquitin conjugating enzyme binding (22)
Aspect: molecular function
Evidence codes: IEA electronic annotation

Genes annotated directly (3):
- LIMK2 (LIM domain kinase 2): enables, IEA
- RNF5 (ring finger protein 5): enables, IEA
- UBE3D (ubiquitin protein ligase E3D): enables, IEA

Further genes annotated to more specific terms (21):
ANKIB1, ZMYM2, MARCHF7, AUP1, TOLLIP, RNF125, RNF180, TRIM72, SIAH3, ARIH2, RNF19B, TRAF6, SIAH2, MARCHF6, ARIH1, RNF14, RNF144A, RNF144B, RNF217, PPARA, RNF19A
